Organism: Macaca mulatta
Source: Gene Ontology annotations
Aspect: molecular function
Evidence codes: IBA biological aspect of ancestor; IEA electronic annotation

Genes annotated directly (2):
- ALPL: enables, IBA; IEA
- ALPI: enables, IEA; IBA

GO term: alkaline phosphatase activity
Catalysis of the reaction: a phosphate monoester + H2O = an alcohol + phosphate, with an alkaline pH optimum.
Identifier: GO:0004035
Parent terms: is a phosphatase activity
